Organism: Homo sapiens
Source: Enrichr library DisGeNET
Set type: genes associated with a disease
Resource: https://www.disgenet.org

Genes (15):
SMS, GCGR, FOXA2, SST, GPR119, MEN1, GLP1R, GRN, SSTR2, IAPP, GCG, EHMT1, ZGLP1, SSTR5, FFAR1

Set: Glucagonoma
